Set: GTP hydrolysis and joining of the 60S ribosomal subunit
Species: Homo sapiens
Database: Harmonizome dataset Reactome Pathways
Link: http://www.reactome.org/PathwayBrowser/#/R-HSA-72706
Set type: pathway
Association: protein-pathway associations from curated pathways
Measurement: association by literature curation

Genes (105):
EIF1AX, EIF2S1, EIF2S2, EIF2S3, EIF3A, EIF3B, EIF3C, EIF3D, EIF3E, EIF3F, EIF3G, EIF3H, EIF3I, EIF3J, EIF3K, EIF4A1, EIF4A2, EIF4B, EIF4E, EIF4G1, EIF4H, EIF5, EIF5B, FAU, RPL10,
RPL10A, RPL11, RPL12, RPL13, RPL13A, RPL14, RPL15, RPL17, RPL18, RPL18A, RPL19, RPL21, RPL22, RPL23, RPL23A, RPL24, RPL26, RPL26L1, RPL27, RPL27A, RPL28, RPL29, RPL3, RPL30, RPL31,
RPL32, RPL34, RPL35, RPL35A, RPL36, RPL36A, RPL37, RPL37A, RPL38, RPL39, RPL3L, RPL4, RPL41, RPL5, RPL6, RPL7, RPL7A, RPL8, RPL9, RPLP0, RPLP1, RPLP2, RPS10, RPS11, RPS12,
RPS13, RPS14, RPS15, RPS15A, RPS16, RPS17, RPS18, RPS19, RPS2, RPS20, RPS21, RPS23, RPS24, RPS25, RPS26, RPS27, RPS27A, RPS28, RPS29, RPS3, RPS3A, RPS4X, RPS4Y1, RPS5, RPS6,
RPS7, RPS8, RPS9, RPSA, UBA52
